positive regulation of neurotransmitter secretion
Sus scrofa, Gene Ontology annotations

Any process that activates or increases the frequency, rate or extent of the regulated release of a neurotransmitter.

Identifier: GO:0001956
Synonyms: up regulation of neurotransmitter secretion; up-regulation of neurotransmitter secretion; upregulation of neurotransmitter secretion
Parent terms: is a regulation of neurotransmitter secretion; is a positive regulation of synaptic transmission; is a positive regulation of neurotransmitter transport; is a positive regulation of secretion by cell
Regulates: positively regulates neurotransmitter secretion
Child terms with annotated genes: positive regulation of synaptic vesicle exocytosis (2)
Aspect: biological process
Evidence codes: IBA biological aspect of ancestor; IEA electronic annotation; ISS sequence or structural similarity

Genes annotated directly (3):
- BAIAP3 (BAI1 associated protein 3): involved in, IBA; IEA
- BGLAP (bone gamma-carboxyglutamate protein): involved in, ISS
- GPR158 (G protein-coupled receptor 158): involved in, IEA

Further genes annotated to more specific terms (2):
NLGN1, SYT1
